PARP4
Homo sapiens, Harmonizome dataset NURSA Protein-Protein Interactions

poly (ADP-ribose) polymerase family, member 4. This gene encodes poly(ADP-ribosyl)transferase-like 1 protein, which is capable of catalyzing a poly(ADP-ribosyl)ation reaction. This protein has a catalytic domain which is homologous to that of poly (ADP-ribosyl) transferase, but lacks an N-terminal DNA binding domain which activates the C-terminal catalytic domain of poly (ADP-ribosyl) transferase. Since this protein is not capable of binding DNA directly, its transferase activity may be activated by other factors such as protein-protein interaction mediated by the extensive carboxyl terminus. [provided by RefSeq, Jul 2008] (NCBI Entrez Gene Database, 143)

Link: http://www.ncbi.nlm.nih.gov/gene/143
Set type: interacting protein
Association: protein-protein associations by co-occurrence of proteins in complexes recovered using IP-MS
Measurement: protein complex by immuno-precipitation followed by mass spectrometry

Genes (1):
MVP
